octreotide
Homo sapiens, DrugCentral

Targets (6):
- SSTR1 (somatostatin receptor 1): agonist; mechanism of action; pKi 6.65; gpcr
- SSTR3 (somatostatin receptor 3): agonist; mechanism of action; pKi 8.3; gpcr
- SSTR2 (somatostatin receptor 2): agonist; mechanism of action; pEC50 10.699; gpcr
- SSTR4 (somatostatin receptor 4): agonist; mechanism of action; pKi 6.4; gpcr
- OPRM1 (opioid receptor mu 1): pKi 7.921; gpcr
- SSTR5 (somatostatin receptor 5): agonist; mechanism of action; pIC50 8.523; gpcr
